GO term: ubiquitin-dependent protein catabolic process via the multivesicular body sorting pathway
Species: Gallus gallus
Database: Gene Ontology annotations
Description: The chemical reactions and pathways resulting in the breakdown of a protein or peptide covalently tagged with ubiquitin, via the multivesicular body (MVB) sorting pathway; ubiquitin-tagged proteins are sorted into MVBs, and delivered to a lysosome/vacuole for degradation.
Identifier: GO:0043162
Synonyms: ubiquitin-dependent protein breakdown via the multivesicular body pathway; ubiquitin-dependent protein catabolic process via the MVB pathway; ubiquitin-dependent protein catabolism via the MVB pathway; ubiquitin-dependent protein degradation via the multivesicular body pathway
Parent terms: is a ubiquitin-dependent protein catabolic process
Child terms with annotated genes: protein transport to vacuole involved in ubiquitin-dependent protein catabolic process via the multivesicular body sorting pathway (4)
Aspect: biological process
Evidence codes: IBA biological aspect of ancestor; IEA electronic annotation

Genes annotated directly (3):
- UBAP1 (ubiquitin associated protein 1): involved in, IEA; IBA
- VPS37A (VPS37A subunit of ESCRT-I): involved in, IBA; IEA
- UBAP1L (ubiquitin associated protein 1 like): involved in, IEA; IBA

Genes annotated directly: involved in, IEA (10):
- CHMP1B (charged multivesicular body protein 1B)
- CHMP2A (charged multivesicular body protein 2A)
- CHMP2B (charged multivesicular body protein 2B)
- CHMP3 (charged multivesicular body protein 3)
- CHMP4C (charged multivesicular body protein 4C)
- CHMP5 (charged multivesicular body protein 5)
- CHMP7 (charged multivesicular body protein 7)
- NEDD4 (NEDD4 E3 ubiquitin protein ligase)
- PTPN23 (protein tyrosine phosphatase, non-receptor type 23)
- RNF126 (ring finger protein 126)

Genes annotated directly: involved in, IBA (5):
VPS37B, VPS37C, VPS37D, VPS4A, VPS4B

Further genes annotated to more specific terms (3):
SNF8, STAM, VPS36
